RNA Polymerase I Promoter Escape
Homo sapiens, Harmonizome dataset Reactome Pathways 2014

Link: http://www.reactome.org/PathwayBrowser/#/R-HSA-73772
Set type: pathway

Genes (29):
POLR1G POLR2E MNAT1 POLR2L POLR1B TAF1B POLR1D POLR1E POLR2K ERCC2 TBP CCNH TAF1A GTF2H1 POLR1C POLR2F POLR1H GTF2H3 UBTF CDK7 POLR2H GTF2H4 TAF1D TAF1C POLR1A
POLR1F ERCC3 RRN3 GTF2H2
